Organism: Homo sapiens
Source: Enrichr library DepMap CRISPR GeneDependency CellLines 2023
Set type: genes whose CRISPR knockout reduces the fitness of a cancer cell line
Resource: https://depmap.org/

Genes (250):
ABHD17A, ADSS2, AGAP9, ALDOC, AMY2A, ANAPC13, ANTXRL, AQP7, ARMC10, ASCC3, ASIC1, ATP23, ATP5MC1, ATP5MC2, ATXN10, BAP1, BCAN, BET1, BMF, BRAT1, BRI3, C17orf58, CA5A, CAD, CAMLG,
CCDC43, CCNB1IP1, CCNC, CDC25B, CDK6, CEP131, CHTF8, CIT, CKS2, CLK2, CNN2, COX5B, COXFA4, CTAGE9, CTDNEP1, CTRB2, CWC25, CXADR, CXCL1, CXCL2, CYB561D1, CYB5R4, DDX1, DLST, DMRTA2,
DNAJA1, DPPA3, DUXA, EAF1, EEF1A1, EIF1AY, ENSA, ERBB2, ERBB3, F11R, FCGR1A, FERMT3, FOXM1, FPGS, GART, GMNN, GOLGA6B, GOT2, GPAT2, GRAP, GRHL2, H2AC21, H2AC7, HAPLN2, HNRNPA1,
HNRNPA1L2, HNRNPUL2, HSP90AB1, IFITM2, IKZF3, IMPDH2, INTS14, INTS15, INTS4, IREB2, JMJD6, KATNB1, KIAA1143, KIAA2013, KIF18B, KLF16, KLF5, KMT2D, KRT8, KRTAP21-1, KRTAP4-9, LAMTOR4, LCE1F, LCE2C, LCE3A,
LGALS9, LGALS9B, LLPH, LRRC37A3, LSM12, LST1, LTB4R, MAFG, MAP3K11, MAPRE1, MED7, MGAT2, MIEN1, MLX, MPRIP, MRPL24, MT1G, MXRA7, MYBL2, MZT2A, NACA2, NADK, NASP, NCOA4, NDE1,
NDUFA2, NDUFB1, NDUFB4, NDUFS2, NFE2L3, NISCH, NME2, NPM1, NUTM2A, OR10C1, OR1E2, OR4K1, OR4K13, OR4N5, OR5AU1, OR6C6, PC, PCNX3, PIGH, PIK3CA, PLEKHM1, PNMT, PPP1R3E, PRAMEF18, PRUNE1,
PTMS, PTP4A1, PTTG1, PYM1, RAB10, RAB7A, RABL2A, RANBP3, RAPGEFL1, RARS2, RASA4, RBM10, RELA, RFC1, RFK, RGPD4, RHOA, RIPK3, RPL13A, RPL15, RPL21, RPL23A, RPL35A, RPL36A, RPL6,
RPL7L1, RPRD1B, RPRD2, RPS10, RPS2, RPSA, RRN3, RSPH9, RTRAF, SCG5, SCNM1, SCYL1, SERF2, SETDB1, SFTA2, SIGLEC11, SLC25A38, SLC25A5, SLC2A1, SLC33A1, SLC4A5, SLC4A7, SMG1, SMIM3, SMS,
SNAP29, SNRNP48, SNRPD3, SOWAHC, SPAG5, SPINT1, SPRR1B, SSBP3, STARD7, STIP1, STRIP1, STX4, STXBP3, SUMO2, SYNCRIP, TACC3, TADA3, TAF6L, TAFAZZIN, TBC1D10C, TBC1D28, TCAP, TEKT4, TIPRL, TMSB10,
TOR2A, TRIM43, TROAP, TSLIG3B, TSPYL5, TUBG2, TYRO3, UBE2S, UBE2V1, UMPS, USE1, UXS1, VOPP1, VPS16, VPS39, VTCN1, VTI1B, WDR36, WDR70, WDR73, YWHAZ, ZC3H3, ZFAND5, ZFP36L2, ZNF468

Set: NCI-H2170
